beta-catenin destruction complex
Caenorhabditis elegans, Gene Ontology annotations

A cytoplasmic protein complex containing glycogen synthase kinase-3-beta (GSK-3-beta), the adenomatous polyposis coli protein (APC), and the scaffolding protein axin, among others; phosphorylates beta-catenin, targets it for degradation by the proteasome.

Identifier: GO:0030877
Synonyms: APC-Axin-1-beta-catenin complex; Axin-APC-beta-catenin-GSK3B complex; BDC; beta-catenin degradation complex
Parent terms: is a intracellular protein-containing complex; is a catalytic complex
Aspect: cellular component
Evidence codes: IBA biological aspect of ancestor

Genes annotated directly (2):
- apr-1 (Adenomatous polyposis coli protein;Adenomatous polyposis coli protein-related protein 1): part of, IBA
- pry-1 (Axin-like protein pry-1): part of, IBA
